Organism: Aspergillus nidulans FGSC A4
Source: Gene Ontology annotations
Aspect: biological process
Evidence codes: IBA biological aspect of ancestor; IEA electronic annotation

Genes annotated directly (3):
- ANIA_09437 (ubiquitin-protein ligase RKR1): involved in, IBA; IEA
- ANIA_10068 (E3 ubiquitin-protein ligase HEL2): involved in, IBA; IEA
- cpcB (guanine nucleotide-binding protein subunit beta): involved in, IBA; IEA

Genes annotated directly: involved in, IBA (5):
- ANIA_02063 (putative translation elongation factor EF-1 subunit)
- ANIA_04530 (putative translation factor pelota)
- ANIA_05721 (transcriptional repressor TCF25 family protein)
- ANIA_07736 (putative C2H2 finger and ankyrin domain protein)
- ANIA_10769 (putative DUF814 domain protein)

GO term: rescue of stalled cytosolic ribosome
A process of cytosolic translational elongation that takes place when a cytosolic ribosome has stalled during translation, and results in freeing the ribosome from the stalled translation complex.
Identifier: GO:0072344
Parent terms: is a cytoplasmic translational elongation; is a ribosome disassembly
